Organism: Homo sapiens
Source: CellMarker 2.0
Tissue: Skin
Condition: Cutaneous T cell lymphoma

Marker genes (1):
- tryptase: experiment (PMID 34757808)

Cell type: Mast cell, Skin, Cutaneous T cell lymphoma
Cell Ontology: CL:0000097
Papers: Oncostatin M can sensitize sensory neurons in inflammatory pruritus. Science translational medicine 2021 (PMID 34757808)
